ADGRG3 (Homo sapiens): relations recorded in MSigDB transcription factor motif sets

ADGRG3 has its expression controlled by CEBPB; ETS2; SPI1; VDR; ZEB1.